Gene set: MP_ABNORMAL_PULMONARY_RESPIRATORY_RATE
Species: Mus musculus
Database: MSigDB 2026.2.Mm, Mammalian Phenotype Ontology
Description: deviation from the normal number of breaths per minute
Exact source: MP:0005572

Members (70):
- Nucks1 (nuclear casein kinase and cyclin-dependent kinase substrate 1)
- Braf (B-Raf proto-oncogene, serine/threonine kinase)
- Tph2 (tryptophan hydroxylase 2)
- Ace2 (angiotensin converting enzyme 2)
- Foxd1 (forkhead box D1)
- Kcnj3 (potassium inwardly-rectifying channel, subfamily J, member 3)
- Flnb (filamin, beta)
- Ndufs4 (NADH:ubiquinone oxidoreductase core subunit S4)
- Hif1an (hypoxia-inducible factor 1, alpha subunit inhibitor)
- Ryr1 (ryanodine receptor 1, skeletal muscle)
- Hmox2 (heme oxygenase 2)
- Foxp2 (forkhead box P2)
- Dscam (DS cell adhesion molecule)
- Bach2 (BTB and CNC homology, basic leucine zipper transcription factor 2)
- Sepsecs (Sep (O-phosphoserine) tRNA:Sec (selenocysteine) tRNA synthase)
- Phpt1 (phosphohistidine phosphatase 1)
- Thpo (thrombopoietin)
- Parp12 (poly (ADP-ribose) polymerase family, member 12)
- Hcrt (hypocretin)
- Taar6 (trace amine-associated receptor 6)
- Kcnn3 (potassium intermediate/small conductance calcium-activated channel, subfamily N, member 3)
- Syt17 (synaptotagmin XVII)
- Epas1 (endothelial PAS domain protein 1)
- Atoh1 (atonal bHLH transcription factor 1)
- Pfn4 (profilin family, member 4)
- Grin1 (glutamate receptor, ionotropic, NMDA1 (zeta 1))
- Arid4a (AT-rich interaction domain 4A)
- Trex1 (three prime repair exonuclease 1)
- Arap1 (ArfGAP with RhoGAP domain, ankyrin repeat and PH domain 1)
- Epc2 (enhancer of polycomb homolog 2)
- Chd2 (chromodomain helicase DNA binding protein 2)
- Dhcr7 (7-dehydrocholesterol reductase)
- Zscan10 (zinc finger and SCAN domain containing 10)
- Eef2kmt (eukaryotic elongation factor 2 lysine methyltransferase)
- Mcrip1 (MAPK regulated corepressor interacting protein 1)
- Scube3 (signal peptide, CUB domain, EGF-like 3)
- Or51e2 (olfactory receptor family 51 subfamily E member 2)
- Tacr1 (tachykinin receptor 1)
- Nudt19 (nudix hydrolase 19)
- Mpig6b (megakaryocyte and platelet inhibitory receptor G6b)
- Ilf3 (interleukin enhancer binding factor 3)
- Agl (amylo-1,6-glucosidase, 4-alpha-glucanotransferase)
- Nrxn1 (neurexin I)
- Rxfp2 (relaxin/insulin-like family peptide receptor 2)
- Slc6a9 (solute carrier family 6 (neurotransmitter transporter, glycine), member 9)
- Bdnf (brain derived neurotrophic factor)
- Phox2a (paired-like homeobox 2a)
- Sgcd (sarcoglycan, delta (dystrophin-associated glycoprotein))
- Nos1 (nitric oxide synthase 1, neuronal)
- Asap1 (ArfGAP with SH3 domain, ankyrin repeat and PH domain1)
- Egr2 (early growth response 2)
- Cyth4 (cytohesin 4)
- Drd2 (dopamine receptor D2)
- Pitx3 (paired-like homeodomain transcription factor 3)
- Sgca (sarcoglycan, alpha (dystrophin-associated glycoprotein))
- Lama2 (laminin, alpha 2)
- Unc13a (unc-13 homolog A)
- Mir34a (microRNA 34a)
- Sox11 (SRY (sex determining region Y)-box 11)
- Jarid2 (jumonji and AT-rich interaction domain containing 2)
- Ighmbp2 (immunoglobulin mu DNA binding protein 2)
- Aldoc (aldolase C, fructose-bisphosphate)
- Mecp2 (methyl CpG binding protein 2)
- Adgrf5 (adhesion G protein-coupled receptor F5)
- Tpp1 (tripeptidyl peptidase I)
- Tlx3 (T cell leukemia, homeobox 3)
- Lmna (lamin A)
- Cpeb2 (cytoplasmic polyadenylation element binding protein 2)
- Glra1 (glycine receptor, alpha 1 subunit)
- Dnm1l (dynamin 1-like)
